S-(hydroxymethyl)glutathione dehydrogenase (NAD+) activity
Pseudomonas aeruginosa PAO1, Gene Ontology annotations

Catalysis of the reaction: S-(hydroxymethyl)glutathione + NAD+ = S-formylglutathione + NADH + H+.

Identifier: GO:0106322
Parent terms: is a S-(hydroxymethyl)glutathione dehydrogenase [NAD(P)+] activity
Aspect: molecular function
Evidence codes: IEA electronic annotation

Genes annotated directly (1):
- adhC (alcohol dehydrogenase): enables, IEA
